Organism: Homo sapiens
Source: Harmonizome dataset HMDB Metabolites of Enzymes
Set type: metabolite
Association: protein-metabolite associations by manual literature curation
Measurement: association by literature curation

Genes (34):
APOA1, APOA4, APOA5, APOB, APOC3, APOE, CD36, CEL, CES1, CETP, CPT1A, CPT1B, CPT2, DGAT1, DGAT2, LIPA, LIPC, LIPE, LIPF, LIPG, LPL, MGLL, MOGAT1, MOGAT2, MOGAT3,
MTTP, P4HB, PLB1, PNLIP, PNLIPRP1, PNLIPRP2, PNPLA3, PNPLA4, SLC27A1

Gene set: TG(20:3(5Z,8Z,11Z)/22:2(13Z,16Z)/20:4(5Z,8Z,11Z,14Z))
Link: http://www.hmdb.ca/metabolites/HMDB51236
